Organism: Homo sapiens
Source: Rat Genome Database disease ontology annotations
Evidence codes: IAGP association of genotype and phenotype

Genes annotated directly (1):
- ARF1 (ARF GTPase 1): IAGP from ClinVar; IAGP from OMIM; IAGP from ClinVar PMID:25741868

Disease: periventricular nodular heterotopia 8
A periventricular nodular heterotopia characterized by abnormal neuronal migration during brain development, resulting in delayed psychomotor development that has material basis in heterozygous mutation in the ARF1 gene on chromosome 1q42.
Identifier: DOID:0061245
Synonyms: ARF1-RELATED +A174:D174CONDITION; ARF1-RELATED DISORDER; PVNH8
Parent terms: is a periventricular nodular heterotopia; is a autosomal recessive disease
